# ionotropic glutamate receptor complex

Organism: Homo sapiens
Source: Gene Ontology annotations
Aspect: cellular component
Evidence codes: IEA electronic annotation; ISS sequence or structural similarity

A multimeric assembly of four or five subunits which form a structure with an extracellular N-terminus and a large loop that together form the ligand binding domain. The C-terminus is intracellular. The ionotropic glutamate receptor complex itself acts as a ligand-gated ion channel; on binding glutamate, charged ions pass through a channel in the center of the receptor complex.

Genes annotated directly (3):
- GRIK2 (glutamate ionotropic receptor kainate type subunit 2): part of, IEA
- GRID2 (glutamate ionotropic receptor delta type subunit 2): part of, ISS; IEA
- SHISA9 (shisa family member 9): part of, ISS; IEA

Further genes annotated to more specific terms (38):
ABHD12, ABHD6, CACNG2, CACNG3, CACNG4, CACNG5, CACNG7, CACNG8, CNIH2, CNIH3, CPT1C, DLG4, EPS8, GRIA1, GRIA2, GRIA3, GRIA4, GRID1, GRIK1, GRIK3, GRIK4, GRIK5, GRIN1, GRIN2A, GRIN2B,
GRIN2C, GRIN2D, GRIN3A, GRIN3B, NRN1, OLFM2, OLFM3, PTK2B, SACM1L, SHISA6, SHISA8, VWC2, VWC2L

Identifier: GO:0008328
Parent terms: is a monoatomic ion channel complex; is a neurotransmitter receptor complex
Child terms with annotated genes: NMDA selective glutamate receptor complex (9); AMPA glutamate receptor complex (27); kainate selective glutamate receptor complex (5)
